Curated gene-disease associations, DisGeNET
Organism: Homo sapiens

Taste Disorder, Secondary: FAS, OXT
Taste Disorder, Secondary, Bitter: FAS, OXT
Taste Disorder, Secondary, Salt: FAS, OXT
Taste Disorder, Secondary, Sweet: FAS, OXT
Taste Disorders: FAS, OXT
Taste, Metallic: FAS, OXT
Tatton Brown Rahman syndrome: DNMT3A
Tauopathies: MAPT, CDK5, GSK3B
Taussig-Bing Anomaly: GDF1, YES1, CFC1
Tay-Sachs Disease: HEXA, GM2A
Tay-Sachs Disease, AB Variant: GM2A
Tay-Sachs Disease, Variant B1: HEXA
Teebi syndrome: SPECC1L
Telangiectasia macularis eruptiva perstans: KIT
Telangiectasia, Hereditary Hemorrhagic, Type 1: ENG, ACVRL1, GDF2
Telangiectasis: ACVRL1
Temple-Baraitser Syndrome: KCNH1
Temporal Arteritis: PTPN22
Temporary Nystagmus: RPGRIP1
Temporomandibular Joint Disorders: COMT
Temtamy preaxial brachydactyly syndrome: CHSY1
Temtamy syndrome: C12orf57
Tension Pneumothorax: FLCN
Ter Haar syndrome: SH3PXD2B
Teratogenesis: SOX17
Teratoid Tumor, Atypical: SMARCB1
Teratoma: BCL10
Teratozoospermia: NOS3, NECTIN2, NECTIN3
Terminal Osseous Dysplasia and Pigmentary Defects: FLNA
Testicular Feminization: AR
Tetanilla: CNNM2
Tetany: CNNM2
Tetany, Neonatal: CNNM2
Tetra-amelia autosomal recessive: WNT3
Tetraamelia multiple malformations: WNT3, RSPO2
Thanatophoric Dysplasia: FGFR3
Thanatophoric dysplasia, type 2: FGFR3
Thermal Sensation Disorders: CSF3, TTPA
Thiamine Deficiency: SERPINA1
Thiamine responsive megaloblastic anemia syndrome: SLC19A2
